mitochondrial membrane
Aspergillus nidulans FGSC A4, Gene Ontology annotations

Either of the lipid bilayers that surround the mitochondrion and form the mitochondrial envelope.

Identifier: GO:0031966
Parent terms: is a organelle membrane; part of mitochondrial envelope
Child terms with annotated genes: mitochondrial outer membrane (55); mitochondrial inner membrane (191)
Aspect: cellular component
Evidence codes: IBA biological aspect of ancestor; IEA electronic annotation

Genes annotated directly (1):
- ANIA_02261 (CDP-diacylglycerol--glycerol-3-phosphate 3-phosphatidyltransferase): is active in, IEA

Genes annotated directly: located in, IEA (33):
amcA, ANIA_00836, ANIA_00861, ANIA_00943, ANIA_01066, ANIA_02916, ANIA_02939, ANIA_03430, ANIA_04352, ANIA_04386, ANIA_04557, ANIA_05103, ANIA_05298, ANIA_06593, ANIA_08248, ANIA_10445, ANIA_11304, ANIA_11543, ANID_20000, ANID_20004, ANID_20008, ANID_20011, ANID_20017, ANID_20018, atp8,
atp9, bna4, choC, cox10, cox16, rcf1, tim21, tpc1

Genes annotated directly: is active in, IBA (9):
- ANIA_00394 (uncharacterized protein)
- ANIA_00403 (putative pyridine nucleotide-disulfide oxidoreductase AMID-like)
- ANIA_06375 (uncharacterized protein)
- ANIA_08525 (uncharacterized protein)
- ANIA_09315 (NAD(P)/FAD-dependent oxidoreductase)
- ANID_20019 (cytochrome c oxidase subunit 2)
- cbp4
- mrsA (putative mitochondrial carrier protein)
- sdh2 (succinate dehydrogenase iron-sulfur protein subunit SDH2)

Further genes annotated to more specific terms (225):
aim24 alxA AN3663 AN8690 ANIA_00043 ANIA_00066 ANIA_00190 ANIA_00252 ANIA_00257 ANIA_00309 ANIA_00346 ANIA_00357 ANIA_00559 ANIA_00630 ANIA_00657 ANIA_00716 ANIA_00795 ANIA_00870 ANIA_00896 ANIA_00910 ANIA_01022 ANIA_01063 ANIA_01093 ANIA_01105 ANIA_01230
ANIA_01269 ANIA_01347 ANIA_01372 ANIA_01523 ANIA_01743 ANIA_01850 ANIA_01892 ANIA_01917 ANIA_01999 ANIA_02021 ANIA_02173 ANIA_02180 ANIA_02185 ANIA_02260 ANIA_02316 ANIA_02414 ANIA_02638 ANIA_02720 ANIA_02977 ANIA_02991 ANIA_03011 ANIA_03068 ANIA_03131 ANIA_03149 ANIA_03223
ANIA_03228 ANIA_03412 ANIA_03461 ANIA_03462 ANIA_03467 ANIA_03655 ANIA_03657 ANIA_03738 ANIA_03803 ANIA_03840 ANIA_03862 ANIA_03922 ANIA_03926 ANIA_03927 ANIA_04046 ANIA_04064 ANIA_04162 ANIA_04250 ANIA_04255 ANIA_04307 ANIA_04309 ANIA_04387 ANIA_04388 ANIA_04402 ANIA_04403
ANIA_04415 ANIA_04508 ANIA_04633 ANIA_04714 ANIA_04753 ANIA_04842 ANIA_04955 ANIA_04977 ANIA_05132 ANIA_05356 ANIA_05579 ANIA_05588 ANIA_05597 ANIA_05629 ANIA_05670 ANIA_05724 ANIA_05786 ANIA_05801 ANIA_05909 ANIA_05969 ANIA_05971 ANIA_06073 ANIA_06087 ANIA_06254 ANIA_06255
ANIA_06263 ANIA_06279 ANIA_06287 ANIA_06297 ANIA_06348 ANIA_06386 ANIA_06397 ANIA_06557 ANIA_06631 ANIA_06690 ANIA_06841 ANIA_06897 ANIA_07029 ANIA_07047 ANIA_07233 ANIA_07287 ANIA_07304 ANIA_07360 ANIA_07497 ANIA_07500 ANIA_07549 ANIA_07561 ANIA_07629 ANIA_07671 ANIA_07724
ANIA_07752 ANIA_07826 ANIA_08059 ANIA_08118 ANIA_08229 ANIA_08273 ANIA_08762 ANIA_08763 ANIA_08785 ANIA_08793 ANIA_08874 ANIA_08920 ANIA_08959 ANIA_09118 ANIA_09405 ANIA_10018 ANIA_10032 ANIA_10159 ANIA_10172 ANIA_10249 ANIA_10250 ANIA_10340 ANIA_10391 ANIA_10453 ANIA_10525
ANIA_10553 ANIA_10568 ANIA_10569 ANIA_10585 ANIA_10609 ANIA_10626 ANIA_10686 ANIA_10782 ANIA_10823 ANIA_10828 ANIA_10847 ANIA_10879 ANIA_11107 ANIA_11136 ANIA_11137 ANIA_11278 ANIA_11303 ANIA_11317 ANIA_11347 ANIA_11377 ANIA_11487 ANIA_11499 ANID_20001 ANID_20005 ANID_20007
ANID_20010 ANID_20012 ANID_20014 atm1 atp23 atp25 atp4 ausN cbr1 cdc48 coq4 COQ6 COQ7 cox15 cox5b cprA cysF fis1 fmp52 gem1 grpE guf1 hem14 hsp60 hxkA
lbsA mcr1 mdm12 mdm34 mdmB mdv1 mia40 mic60 mmm1 npl4 pam16 pam17 pam18 phb1 rip1 sam50 she9 tim10 tim13 tim44 tim50 tim9 tom40 tom70 yme2
